Organism: Homo sapiens
Source: DisGeNET, curated associations
Class: Disease or Syndrome

Associated genes (4):
- LCN2 (lipocalin 2): score 0.30; CTD; 1 papers
- TFF3 (trefoil factor 3): score 0.30; CTD; 1 papers
- UBD (ubiquitin like modifier D): score 0.30; CTD; 1 papers
- H19 (H19 imprinted maternally expressed transcript): score 0.30; CTD; 1 papers

Disease: Hepatitis, Animal
UMLS: C0019188
